Organism: Homo sapiens
Source: Harmonizome dataset Phosphosite Textmining Biological Term Annotations
Set type: biological term
Association: protein-biological term associations by occurrence of biological term in abstracts of publications describing phosphosite on protein
Measurement: association by text-mining

Genes (107):
MAPK14 TSC1 MAPK8 DUSP6 RICTOR JUN EIF4EBP1 GSK3B TERT HSF1 INSR H3C1 GLI1 TELO2 CDK1 LIPE EIF4B NFKBIA MDM2 CAMK1 ELK1 MAF1 PPP1R12A ACACA FOXO1
IGF2BP3 NFATC4 RPTOR NDRG1 MAPK1 TBC1D4 AKT2 EEF2 SRC PRKD1 PRKCZ CREB1 UBTF ABL1 MKNK1 PRKAA1 EIF4G3 TTI1 ULK1 PTK2 STAT1 NOS3 TP53 SFN PRKCE
IGF2BP1 LIMK1 AR PDCD4 FBXW8 EIF4E MTOR IRS1 MSN BCKDHA RPS6KB1 IL4R AMBRA1 IKBKB SMAD1 ESR1 EEF2K CAD BAD STAT3 EGFR GSK3A STK11 RB1 RRN3
GRB10 PRKCD FLCN CDKN1B STAT5A KRT17 PPP1R14B ISCU DEPTOR BECN1 EIF2S1 FOXO3 TSC2 DAP EIF4G1 SMAD5 PXN STK4 SGK1 EZR PDPK1 MAPK3 STAT4 EIF2B5 CAMK2A
CCT2 RPS6 AKT1 TBC1D1 SLC9A3 MAP4K3 AKT1S1

Set: tor-serine-threonine-kinases
